Relations of Homo sapiens GNAI2 in MSigDB transcription factor motif sets, through Pathway Commons

GNAI2 has its expression controlled by EGR2; EGR4; GABPB1; MTF1; PAX4; SP1; SPZ1; TAL1; TCF3; TP53; YY1.